# quinate catabolic process

Organism: Pseudomonas aeruginosa PAO1
Source: Gene Ontology annotations
Aspect: biological process
Evidence codes: IBA biological aspect of ancestor; IMP mutant phenotype

The chemical reactions and pathways resulting in the breakdown of quinate, the anion of quinic acid.

Genes annotated directly (3):
- aroQ1 (3-dehydroquinate dehydratase): involved in, IBA
- aroQ2 (3-dehydroquinate dehydratase): involved in, IBA
- PA0242 (hypothetical protein): involved in, IMP PMID:27706847

Identifier: GO:0019631
Synonyms: quinate breakdown; quinate catabolism; quinate degradation; quinic acid catabolic process; quinic acid catabolism
Parent terms: is a monocarboxylic acid catabolic process
